# ZFP57 (ZFP57 zinc finger protein)

Organism: Homo sapiens
Source: ChEA3 tissue library, urinary
Content: genes co-expressed with the factor in samples of this tissue

Co-expressed genes (300):
RP11-125O5.2, SAGE1, MSLN, CT45A10, LY6K, PNMA5, NKX6-3, SLC25A24P2, CT45A5, CTB-162E12.1, OXTR, NXF2B, DUSP7, MOK, GAGE2A, USP7, AC012512.1, UNC93B5, AC016708.2, FAM167A, RNASEH1P2, GAGE12J, CLEC2L, NEK2P4, AXL,
INSYN2B, ARHGEF2, MKX, BRF2, MED15P8, RP11-543P15.1, FOSL1, RPL10P15, ESX1, HMSD, CARD18, UNC93B2, DAQB-143M3.10, SLCO1B7, NXF2, GNRHR2P1, RP11-433A19.2, ITGA6, NF1P8, WNT5B, GPAT2, RNF182, MAGEA1, LMNA, AC008268.2,
RBM24, PTPN20CP, SPRR2C, CTAG2, SF3B4, MYBPHL, TUBB6, SLCO1B3, RSU1P1, SFN, TMPRSS15, FGF5, HES2, PLPBP, C11orf87, UAP1, NTSR1, MSLNL, ALOX15B, TUBB8B, SHC1, RWDD4P2, HDGF, FAM178B, RP5-961K14.1,
ERLIN2, CPXCR1, PLEC, RFLNA, MAGEA5P, RP11-281P11.1, SOX15, SAP25, SMCP, AFAP1, MTCO1P42, DTNBP1, C5orf58, CUL9, COMMD1, CT45A1, CDC25B, TP53TG3E, MCUR1, S100A2, PKP1, CYCSP6, CYP4F27P, BNC1, CKAP2L,
PHF19, RP11-512M8.5, HSPA8P1, GJB5, TYMS, TPM3, NIBAN2, MARCHF4, RP11-388K12.3, PITX1, SNRPEP6, COTL1, RP11-159J3.1, MICALL1, IL13RA2, IGFBPL1, VENTXP5, NBPF6, S100A9, WASF2, HMGA1P1, FHP1, PRUNE1P1, CAP2, IQGAP3,
ARTN, CLEC16A, ACTN4, AC138035.3, ODAD2P1, CENPIP1, SNX18P7, C2orf69P3, MAGEA6, EPHA2, GM2A, S100A8, GRAMD4P8, NOTCH1, RP4-613B23.5, PHETA2, NDE1, SNRPGP2, THBS2, FOXL2, FMN2, RPSAP53, SMG5, MED15P4, REEP4,
INPP5D, RP11-702C7.1, DAW1, BICD2, DUXAP6, MAGEA3, DSG3, DEF6, LGALS7B, MAGEA10, HR, RP11-453D16.2, PARP4P1, RP11-321N4.5, TDRD9, SLC25A5P4, KRT5, RP1-20N18.10, MYOD1, UBQLN4, VSNL1, RUMY3, FABP12, SUMO1P3, GPR39,
KIF13A, MMP28, KRT27, KRT14, GABRQ, NANOGP9, CASP1P2, RP11-474G23.1, KRT6A, PGLYRP3, EPG5, FBLN2, ELF4, KRT4, RP11-466G12.2, CCDC6, TMEM79, ANKRD33B, GPR75-ASB3, VIM, RP11-61D1.2, DUX4L7, SUCLA2P1, ATP5F1AP2, PRDM8,
RP11-831H9.11, CYP4F34P, ZNF385A, RANBP9, RHOV, OR4F2P, PIAS3, KRT15, KIRREL3, PRYP3, LLFOS-48D6.2, PPP4R1, TRAF7, RNASEH2CP1, PPP1R13L, AC007742.3, ELOCP26, CDY5P, CDY9P, RNASEH1P1, RAP1BP2, SAP130, NBPF4, NCOR2, RPL31P53,
SNX18P8, OTOP3, RPS6KA4, MBOAT1, TMEM186, RP11-315O8.1, EMP1, HSPA8, PGBDF, EBLN1, PRY, CYMP, MAP3K14, ANXA1, BTN1A1, FZD2, AC254952.1, TBCD, GRIN2D, RPS6KA1, OR10S1, AC073610.5, KRT6B, IL37, TEAD4,
AC243734.1, ARHGEF37, RAB35, SACK1C, BARX2, RP11-347H15.1, GPSM2, SLC44A3-AS1, NUP153, FABP5, TRIM29, ANXA8L1, CUL4A, RPS2P25, RP11-589F5.4, ZBTB7B, RPL39P5, AC009237.17, AC009238.7, NOL6, CSTA, LY6D, ADH7, AC010677.5, RP11-191A15.1,
MAP4K4, AC006011.4, FOXN1, CALML3, DUX4L20, DUX4L22, DUX4L23, DUX4L24, AC090498.1, DUX4L8, RPLP0P7, DPP9, UBE2SP1, RIN1, IL31RA, SLC25A43, SCML2P1, RP11-432M8.17, RP11-550F7.1, FABP5P7, SACK1G, KLF16, TTLL11, PRSS12, ARHGAP26
